# positive regulation of myeloid dendritic cell chemotaxis

Organism: Rattus norvegicus
Source: Gene Ontology annotations
Aspect: biological process
Evidence codes: IEA electronic annotation; ISO sequence orthology

Any process that activates or increases the frequency, rate or extent of myeloid dendritic cell chemotaxis.

Genes annotated directly (2):
- Ccl21 (C-C motif chemokine ligand 21): involved in, ISO
- Spi1 (Spi-1 proto-oncogene): involved in, IEA; ISO

Identifier: GO:2000529
Parent terms: is a positive regulation of dendritic cell chemotaxis; is a regulation of myeloid dendritic cell chemotaxis
Regulates: positively regulates myeloid dendritic cell chemotaxis
